microRNA set: neuron maturation (GO:0042551)
Species: Mus musculus
Database: miEAA, GO Annotations indirect mature

microRNAs (87):
- mmu-miR-669m-5p
- mmu-miR-592-5p
- mmu-miR-218-5p
- mmu-miR-204-5p
- mmu-miR-136-5p
- mmu-miR-128-3p
- mmu-miR-703
- mmu-miR-429-3p
- mmu-miR-19b-3p
- mmu-miR-340-5p
- mmu-miR-466l-5p
- mmu-miR-449a-5p
- mmu-miR-216b-5p
- mmu-miR-3105-3p
- mmu-miR-5101
- mmu-miR-124-3p
- mmu-miR-466i-3p
- mmu-miR-3098-3p
- mmu-miR-30e-5p
- mmu-miR-335-5p
- mmu-miR-132-3p
- mmu-miR-410-3p
- mmu-miR-149-5p
- mmu-miR-3472
- mmu-miR-344d-3p
- mmu-miR-1a-3p
- mmu-miR-503-5p
- mmu-miR-344e-3p
- mmu-miR-145a-5p
- mmu-miR-466l-3p
- mmu-miR-743b-3p
- mmu-miR-1981-5p
- mmu-miR-3470b
- mmu-miR-297b-5p
- mmu-miR-195a-5p
- mmu-miR-9-5p
- mmu-miR-466a-5p
- mmu-miR-497a-5p
- mmu-miR-466i-5p
- mmu-miR-223-3p
- mmu-miR-541-5p
- mmu-miR-672-5p
- mmu-miR-758-3p
- mmu-miR-669n
- mmu-miR-1904
- mmu-miR-3110-5p
- mmu-miR-210-3p
- mmu-miR-5114
- mmu-miR-466p-5p
- mmu-miR-326-3p
- mmu-miR-1187
- mmu-miR-216a-5p
- mmu-miR-301b-3p
- mmu-miR-17-5p
- mmu-miR-297a-5p
- mmu-miR-330-5p
- mmu-miR-466m-5p
- mmu-miR-15a-5p
- mmu-miR-466h-5p
- mmu-miR-466f
- mmu-miR-27a-3p
- mmu-miR-7b-5p
- mmu-miR-3087-3p
- mmu-miR-302c-3p
- mmu-miR-181a-5p
- mmu-miR-1971
- mmu-miR-3471
- mmu-miR-875-3p
- mmu-miR-297c-5p
- mmu-miR-34a-5p
- mmu-miR-362-5p
- mmu-miR-129-5p
- mmu-miR-466d-5p
- mmu-let-7b-5p
- mmu-miR-466n-5p
- mmu-miR-466j
- mmu-miR-669f-3p
- mmu-miR-324-3p
- mmu-miR-22-3p
- mmu-miR-5125
- mmu-miR-743a-3p
- mmu-miR-466k
- mmu-miR-466e-5p
- mmu-miR-16-5p
- mmu-miR-27b-3p
- mmu-miR-3065-5p
- mmu-miR-681
